Transcription factor: CCDC169-SOHLH2 (CCDC169-SOHLH2 readthrough)
Species: Homo sapiens
Database: ChEA3 tissue library, other lower GI
Content: genes co-expressed with the factor in samples of this tissue

Co-expressed genes (300):
EIF4A1P9, RP11-366I13.3, HNRNPA1P12, ALG1L6P, RP11-566K19.8, RPL12P1, HNRNPCL4, RP11-69M1.3, RPL30P12, RPL18AP8, RP11-15H20.2, SLC31A1P1, RP11-8J23.1, RP11-21C4.4, HMGB3P12, EIF5AP4, PDLIM1P1, AC009414.1, SEPTIN7P5, RPL23AP44, RP11-747H12.5, CTA-242H14.1, GNAT2, SPMIP7, RP11-278L15.3,
RP11-109N23.6, ELOVL3, ZAN, RP11-757H14.2, UBE2F, PPIAP2, UPK2, RP11-118H4.1, C16orf82, CFC1B, RPL35AP33, RP11-548K23.11, SRSF10P1, RPSAP66, RPL21P8, MYO5BP2, U91328.2, METAP1D, RPL6P8, EEF1GP3, RPS26P13, RPRM, LA16C-60H5.7, FAM86C2P, RPL7P21,
MYADML, PLAAT1, CXorf65, RP11-259F16.3, ABHD8, EBNA1BP2, STAR, IFT52, TRBV7-3, TLK1P1, CSTA, RPL17P20, SNURF, ABCC12, PINLYP, RPSAP14, NIP7, AK6P2, RP11-496I2.5, PNPLA4, SRPRB, RPS6P22, KLK6, TRIM43CP, PRKAG1,
RPL32, HYPK, AIF1, ARL10, SRP68P2, RPL7P58, TAF9, RPL7P38, HSPB2, OR6C68, TCEAL6, HCG4P5, NLE1, THPO, AC009274.6, RP11-402K9.1, PRAMEF15, RP11-493E3.2, PRAMEF25, C10orf120, NEFHP1, RP11-349G13.2, PPATP1, TIMM10B, KRTAP5-5,
GBX1, FABP5P10, DUX4L26, AC018755.16, PPME1, RPL13AP20, PDCL3P7, CICP22, RP11-627K11.1, UBE2L6, CTD-2312P21.1, RP1-197J16.2, RPL29P32, TGIF2-RAB5IF, RPSAP35, EEF1A1P39, PPFIA2, NF1P9, RP11-7G12.1, RPL36A, SSU72L2, DLEC1P1, FABP5, XAGE5, RP11-377D9.1,
RP11-60C6.3, RPL36AP45, RP11-174O3.4, RP11-567G24.1, OR7E29P, RAB9A, RP11-764I5.1, BP-2168N6.1, CTC-281F24.2, PTP4A1P2, CTD-2537I9.19, NDUFS4, RP11-163G10.4, RP11-201K10.3, USP8P1, RPL34P33, UBA52P7, EMC7, RP11-254A17.1, CDKN2C, ANP32D, HNRNPA3P15, MRPL10, HNRNPA1P57, COPS7A,
TCEAL4, KLK8, FARS2, ST6GALNAC4, HIKESHI, SNAI3, HOXD11, CTB-1048E9.7, RPL22L1, SLC66A1LP, RPL21P111, RP11-397E7.2, CTD-2110K23.1, RPL23AP61, TCEAL1, CPT1C, SHMT2, RPS24P17, AC005077.8, S100A4, TMEM270, PROCR, HCCS, CARD9, PSMG1,
RP11-404P21.8, AC092106.2, SLC25A26, RP11-1042B17.1, TIMM8A, MANBAL, MRPS22, BPIFA2, MAGEA8, CNN2, RP3-363L9.1, FKBP7, PTPN5, CPXCR1, XXBAC-BPG248L24.12, TOMM22, AC021106.1, NEXN, PPIAL4F, RPLP2, NTAQ1, ADRA1B, RP11-573D15.1, ALKBH2, AC017078.1,
RPL23AP83, RP11-136I13.1, RPL7P13, PLCD1, COLEC11, RP11-15B17.2, HNRNPA1P37, LOC102724560, DCAF13P3, RPL37A, DPH5, EXOSC7, RP13-401N8.3, LITAF, GDF9, ALKBH3, NCBP2AS2, USB1, FXYD5, MICOS10P3, THG1L, TUBB6, GSTT2, CDC123, ROM1,
BNIP1, LDAF1, FUNDC1, PCOLCE, GPBAR1, MT1HL1, OXA1L, RP11-488C13.1, DCAF4, BYSL, SMIM11B, TCP11X3P, TOMM34, FAM50B, RPL35AP3, HMGN2P3, RP11-109L13.1, BASP1, TCTN1, CENPO, RUNX1T1, LYAR, AMZ2, AC006538.4, COPZ2,
RHBDL2, CCT8, P3H2, ST13P19, CXCL13, RPSAP29, RP11-549B18.3, S100A3, RPL21P66, TMEM138, EBF1, APOD, RP11-98D18.7, CHCHD3, MAP7D3, CAMLG, REXO2, RP11-301A5.2, MPV17, MRPS10, RAB33A, KCNK4, OSR2, DNAJC12, CTD-2323K18.2,
RPL5, RSU1, RBFA, AC012501.3, AC007229.3, RAET1K, KRT18P42, RP11-451F14.1, MRPL32, RP11-114H7.1, SLC7A5P2, NOB1, TXNDC12, RPL18AP16, SMN1, AC064850.4, RP11-694I15.7, ARL13B, TXN, RP11-543B16.1, GTF2H4, WASHC3, HSPB6, CGREF1, NOAZFP
